Organism: Mus musculus
Source: Gene Ontology annotations
Aspect: molecular function
Further genes annotated only to more specific terms: 656
Evidence codes: IEA electronic annotation; ISO sequence orthology

Genes annotated directly: enables, ISO (4):
- Dhx9 (DExH-box helicase 9)
- Brip1 (BRCA1 interacting protein C-terminal helicase 1)
- Dhx36 (DEAH-box helicase 36)
- Ddx11 (DEAD/H box helicase 11)

Genes annotated directly: enables, IEA (4):
- Mettl4 (methyltransferase 4, N6-adenosine)
- Pold1 (polymerase (DNA directed), delta 1, catalytic subunit)
- Nat10 (N-acetyltransferase 10)
- Mettl14 (methyltransferase 14, N6-adenosine-methyltransferase subunit)

GO term: catalytic activity, acting on a nucleic acid
Catalytic activity that acts to modify a nucleic acid.
Identifier: GO:0140640
Parent terms: is a catalytic activity
Child terms with annotated genes: helicase activity (127); nuclease activity (229); mRNA cytidine N-acetyltransferase activity (1); catalytic activity, acting on DNA (255); catalytic activity, acting on RNA (432); annealing activity (11); G-quadruplex unwinding activity (6)
